Transcription factor: NKX2-6 (NK2 homeobox 6)
Species: Homo sapiens
Database: ChEA3 tissue library, fibroblast
Content: genes co-expressed with the factor in samples of this tissue

Co-expressed genes (300):
ISLR, TAFA5, COMP, CERCAM, RTN4RL1, LTBP2, HOXC4, CYTH3, RP11-1212A22.8, TENM2, HOXC6, RCN3, SORCS2, HOXD4, FOXD1, LRRC15, NRN1, CTSZ, EN1, HOXC8, ITGA11, RP11-252A24.8, C11orf87, INHBB, ATP10A,
SLC25A39P2, TENM3, ADCY7, KCNQ5, ADAMTSL1, TBX1, KRT17P4, BPIFB4, IGFBP3, DIRAS1, HSPB7, MGAT4B, MARCHF4, FGFRL1, PCDHGA12, PKD1P5, GREM2, ITGBL1, RXRA, RP11-295K3.1, SIRPA, MYO1D, HTRA1, GNA11, MAP3K3,
HOXB8, CPXM2, ATP8B2, RP11-834C11.12, METRNL, NDST1, RP11-350J20.9, MMP2, TMEM250, RAB11FIP5, ITGB5, ITGB2, TGFB1, PCDHGA11, CHPF, NUCB1, JPH2, COL6A2, GAS2L1, PIEZO1, HOXC5, SMPD1, SSC5D, KIF7, TMEM119,
NFIX, CYB5R3, PAM, PTTG1IP, PACS1, TESK1, ABCA2, XG, SGCD, SP9, LAMB2, UBL3, IRX1, EHBP1L1, TGFBI, TEF, HDAC5, SETD7, HOXD8, IRX5, NAGLU, FUCA1P1, FAM180A, SERTAD2, SLC44A2,
NELFB, RAB35, SH3BP5L, ZBTB47, RIPOR1, RP11-1212A22.1, LYNX1, FN1, FURIN, DENND5A, TBC1D9B, TOM1, AC009336.19, ERF, MYO1C, COL6A1, HSPG2, RASA3, LMF2, FBLN2, HCG4, SLC38A10, CHST3, COL1A2, CD99L2,
ADAM12, PRRX2, VASN, NFE2L1, MXRA7, SDF4, BMPER, SKI, KCNK15, LRP4, WDTC1, LY6G6F, GALNT10, SACK1G, LAMP1, SUN2, PFKL, JDP2, RAB11FIP3, PEA15, CTDSP1, MMP14, PRPS1, LOX, PLOD3,
RIC8A, PRX, MXRA8, PLXNB3, B4GALT2, LRP10, FBN1, CD68, TEKTIP1, LRP1, PIP5K1C, EXT2, LOXL1, LRFN4, PXDC1, TIMP2, AK5, HHIPL1, CEP170B, RNH1, BACE1, CDC42BPB, SYDE1, MAP7D1, IQSEC1,
ST6GALNAC6, TNRC18, SEMA7A, WNT5B, ARHGAP35, SLC66A2, TMEM240, CLIP2, KIAA1549L, ACTC1, SLC2A4RG, HOXD3, CD151, MRC2, EFEMP2, DVL1, ABR, CIC, FKBP10, ATOH8, MLLT1, CLSTN1, TGFA, VIM, FZR1,
OPCML, NFASC, ABTB2, COL8A2, USF2, DPY19L1, UBTF, WIZ, ESYT2, MEF2D, CD109, LRP3, P4HB, WDR81, FLNC, PLEKHM2, AKT1, COL12A1, PIK3R2, CBX7, FLII, CIZ1, GHDC, DOK1, CRAT,
RHOBTB2, PTPN21, CENPB, FOXL2, FBXW5, RAPGEF1, CSF1, PCDHGC5, KCNK2, TFE3, TRAM2, ARHGDIA, ICMT, EVC, RPS6KA4, CDC42EP1, LCE4A, GNG2, IL20RB, SCARF2, NCOR2, NOMO1, B3GNT9, SHISAL1, AHNAK2,
UBXN6, PPDPF, CGB3, LSM14B, DOK7, INF2, PLBD2, HMOX1, MPRIP, MAP3K6, PLXNA1, HNRNPUL2-BSCL2, WIPF1, HSD3B7, GREM1, PRKCSH, PLXND1, ADD1, MYO9B, PPP1R18, BOK, SELENON, ATG9A, PCDHGA4, MARCO,
PINK1, AP2A1, PCDHGB3, SAMD4B, GPR68, DPP7, TLN1, TSSK5P, MYOD1, HDLBP, RAD23B, TTC7A, CRIPTOP4, IRAK1, MAST2, TSPAN4, DLST, PCDHGC3, GPC1, ARHGEF40, PITPNM3, TNS1, TLX2, COL8A1, TXNDC5
